Gene list: GPR114
Species: Homo sapiens
Database: Enrichr library BioPlex 2017
Set type: proteins that physically interact with the named protein or belong to its complex
Resource: http://bioplex.hms.harvard.edu/

Genes (79):
ATP13A3, CANX, FSTL1, DCAKD, RFT1, LRP10, ATL3, ACVR1B, SLC30A1, SEC11C, GRAMD1B, GJC1, NUS1, FLVCR1, PIGM, SGPP1, SPPL3, ATP6V0A1, SLC29A1, FZD2, TSPAN10, EDEM2, PLPPR3, BMPR1A, TSPAN3,
LSR, BRAT1, TNFSF9, ERGIC3, SIGMAR1, SLC39A1, HMGCR, MOSPD2, GPR50, KLRG2, FITM2, DNAJC18, TMUB1, MIA2, FAM3C, SOAT1, TMED7, MFSD8, PRXL2A, FZD6, POMK, SLC6A6, ABHD14A, LCLAT1, REEP6,
GPM6B, CHRNA5, ACP2, TMEM68, IFNGR1, ACVR2B, ABCA3, SERINC1, SLC12A9, SYNGR2, SIDT2, SLC47A1, FZD3, SLC19A2, TRIM59, PIGO, ASPHD2, GRAMD1A, ABCB8, GPM6A, CRELD1, ANO6, OSBPL8, PTPN1, GJA1,
EPHB3, TMX4, ALG9, SPPL2B
